GOBP_NEGATIVE_REGULATION_OF_NEURON_MATURATION
Mus musculus, MSigDB 2026.2.Mm, GO biological process

negative regulation of neuron maturation

Exact source: GO:0014043

Members (6):
Bcl11a, Ednrb, Gsk3b, Mir133b, Nox1, Tbx6
